# Benign Tumor Of Pancreas

Organism: Homo sapiens
Source: Harmonizome dataset DisGeNET Gene-Disease Associations
Set type: disease
Association: gene-disease associations curated from genetic association studies
Measurement: genetic association by data aggregation from genome-wide association and other genetic association studies

Genes (13):
AKT2, APC, BRCA1, BRCA2, CDKN2A, EP300, KRAS, MAP2K4, RBBP8, RNF43, SMAD4, STK11, TP53

Link: https://www.disgenet.org/browser/0/1/0/C0347284
